# cellular response to xenobiotic stimulus

Organism: Candida tropicalis MYA-3404
Source: Gene Ontology annotations
Aspect: biological process
Evidence codes: IEA electronic annotation

Any process that results in a change in state or activity of a cell (in terms of movement, secretion, enzyme production, gene expression, etc.) as a result of a stimulus from a xenobiotic, a compound foreign to the organism exposed to it. It may be synthesized by another organism (like ampicilin) or it can be a synthetic chemical.

Genes annotated directly: acts upstream of or within, IEA (340):
FUR1, HAP31, ALG6, ERG251, PSD1, RHO1, ARC35, PPZ1, LCB2, CTRG_05907, RPG1A, SUR2, CTRG_01070, CTRG_04646, CCT3, PTK2, CAP1, CTRG_05616, RIM101, CTRG_00358, PMT6, CTRG_05457, CTRG_04849, CTRG_02815, AGE3,
HST7, SNG3, FAS1, CPH2, ERG13, HAL9, TIF11, CLA4, CTRG_04036, PGA4, LEM3, NAT2, RAD52, GLN4, PMC1, ARC18, CCC2, PES1, CTRG_04898, RHB1, CSC25, FBA1, ARO1, CTRG_04349, UTP5,
LEU4, SEC7, SSB1, SET3, SNF7, SSZ1, PGA23, GLN3, CTRG_00350, PMT4, MGM101, CRZ1, CTRG_04661, PDK2, HXK1, NIP1, CTRG_02995, COQ5, HYM1, TAF60, CTRG_02827, ERG2, YPT1, REP1, GAL102,
MRR2, ATP3, HFL1, IRA2, ESP1, ZCF9, MKK2, RBP1, SWE1, CTA1, FRS1, BRE1, ERG5, ECM7, RPN8, MED15, MNN23, TSC2, ERG24, CTRG_06027, PRS1, SOG2, HSL1, CTA26, CTRG_04086,
FCY21, MSI3, CTRG_01141, ROA1, RRP9, PDR16, CTRG_01094, CMP1, CCT8, SEC20, SRV2, NOC4, OPT1, MAD2, BUB2, CTRG_04180, RPN4, SMI1, SNQ2, IME2, FCR1, ENP2, ZCF31, ARF2, GAR1,
SIT1, CAS5, ADR1, ZCF29, CEK1, ERG1, DFG5, ATG1, ALT1, ACE2, ABD1, SEC4, GIN4, TAC1, GFA1, ARL1, MKC1, AUR1, RPL17B, HSP90, CTRG_02606, HNM1, ERG27, ARP3, BOI2,
CTRG_00920, MET16, ERG6, DPB4, AHR1, CMD1, PCL1, CTRG_00039, PTC2, HGT7, TUB2, ARP2, ISW2, KRE5, NRG1, RTA2, IAH1, SGT1, CTRG_02197, CTRG_02334, HAP5, PTC5, CTRG_04208, CTRG_03455, ARV1,
CLB2, BCK1, UPC2, MIG1, ISY1, VPS34, SLC1, MRE11, RPF2, CTRG_00961, PRT1, ERG3, CLN3, ATG9, NCB2, NOG1, ERB1, TIP1, UTP15, ADA2, RRS1, PHR1, FMP45, CTRG_00340, CTRG_01289,
EFT2, CAS4, CAR2, BUB1, SLP2, ALG7, MET1, CTRG_05951, CBK1, CTRG_01729, NOC2, YPT31, CTRG_00968, TOR1, MOB2, SKN7, CCN1, CCH1, CDC37, TEA1, CTRG_05031, RLP24, SET2, CWT1, IRE1,
APL2, KSP1, CTRG_00048, VPS28, SAS10, SLA1, BMS1, ALG8, KIC1, SPT7, YCK2, ERG11, TPO5, DAG7, DIP2, GSL2, STP2, CTRG_03695, MDR1, SFL1, TAF4, NOP4, RAS1, NCP1, AMO2,
MNL1, LAS1, RAD50, LAP4, CTRG_03300, ZCF3, PPH3, CKB2, PKC1, PMT2, CTRG_00832, TPO3, CTRG_01783, MID1, CTRG_02109, CTRG_04562, KEM1, MRS7, CNT, ADO1, CET1, CTRG_04749, ERG4, RTA3, PDR17,
NAG6, IPT1, TPK1, CTRG_02204, ORM1, ARP8, PRR2, CTRG_01933, CYR1, CTRG_05638, RIM9, CNS1, CTRG_02099, MRR1, GCN5, KRE30, MUB1, KIS1, ARC19, CTRG_03895, CCT6, HMG1, RLM1, TUB1, CTRG_04069,
ARG81, ARC15, CTRG_03730, SUV3, PDE2, CTRG_03701, SEN2, NGG1, SET6, RRP6, TAF19, CKB1, GDE1, MRT4, STP1, TIF34, NAG3, EBP7, CTRG_01741, YUH2, KAP120, PGA62, TPS2, CKA2, FTR1,
SWI1, RIM13, NDT80, SET1, CTRG_02336, GZF3, RAD6, VID27, ORC3, CTRG_01009, MAK21, CNB1, PMT1, SSR1, MNN9

Identifier: GO:0071466
Parent terms: is a response to xenobiotic stimulus; is a cellular response to chemical stimulus
Child terms with annotated genes: xenobiotic metabolic process (1)
